# epithelial cell migration (GO:0010631)

Organism: Caenorhabditis elegans
Source: WormEnrichr library GO Biological Process AutoRIF Predicted zscore
Set type: genes predicted for the term from their co-expression with genes already linked to it

Genes (200):
aat-3, afd-1, agr-1, ajm-1, aqp-2, arrd-4, atf-2, B0198.3, B0228.6, B0250.4, baz-2, bed-2, bet-1, C06B8.7, C16H3.3, C52B9.8, cam-1, cbp-1, cdc-25.2, cdh-3, cdh-4, cdh-9, ceh-20, ceh-27, ceh-44,
ceh-58, ceh-6, cest-17, chd-3, chd-7, chts-1, clec-78, cnt-2, coh-1, col-121, col-76, cpg-24, cpt-1, crb-1, cutl-2, cutl-28, D2005.6, daf-19, ddr-1, ddr-2, dex-1, dgn-1, din-1, dip-2, dlg-1,
dpy-17, dpy-21, dpy-22, dyf-7, ebax-1, efn-4, egl-27, egl-46, enpl-1, eor-2, F07C6.4, F14B4.1, F26F12.3, F31A3.5, F46H5.4, F47G4.4, F52G3.1, F53B3.5, F54C8.6, faxc-1, fmi-1, fmil-1, gei-4, gogo-1, grdn-1,
ham-2, hbl-1, hch-1, hmp-1, hmp-2, hmr-1, hsp-3, hst-3.2, ifa-3, igcm-1, igcm-2, igcm-3, inx-3, jac-1, jmjd-3.1, K01A2.3, K09F5.6, K10C3.4, kal-1, klp-20, lam-2, lam-3, lat-1, ldb-1, let-526,
let-711, lgl-1, lin-17, lin-36, lrch-1, lron-11, mab-20, madd-2, magi-1, mbk-2, mel-11, mep-1, mig-10, mig-38, mtm-3, nab-1, ncam-1, ncx-3, nlr-1, noah-2, nsy-1, nsy-4, nurf-1, osg-1, pat-3,
pha-4, pis-1, plx-2, pop-1, pqn-65, pqn-87, ptp-3, ptr-25, ptrn-1, R03H10.2, R09E10.5, ret-1, rga-2, rga-9, rig-1, sam-10, sax-3, sax-7, scd-1, sdn-1, set-16, set-19, set-20, set-26, sma-1,
smp-1, spat-3, spc-1, src-1, sup-26, sup-37, swsn-4, syd-2, syd-9, syg-1, syg-2, T04F8.9, T09B4.5, T12G3.4, T26C12.3, ten-1, tln-1, tol-1, tres-1, tsct-2, ttx-1, ttyh-1, unc-34, unc-40, unc-44,
unc-5, unc-51, unc-70, unc-71, unc-84, vab-15, vab-3, ver-3, vps-50, W03G11.4, W04A8.4, wnk-1, Y105E8B.9, Y39G10AR.11, Y43F8C.3, Y49A10A.2, Y50D7A.8, Y64G10A.7, Y75B8A.6, zag-1, zfp-1, zig-10, ZK287.1, zoo-1, ztf-6
